Cell type: T helper 17(Th17) cell, Heart
Species: Mus musculus
Database: CellMarker 2.0
Cell Ontology: CL:0000899
Papers: Single-Cell Sequencing of Mouse Heart Immune Infiltrate in Pressure Overload-Driven Heart Failure Reveals Extent of Immune Activation. Circulation 2019 (PMID 31661975) | Single-Cell RNA Sequencing to Dissect the Immunological Network of Autoimmune Myocarditis. Circulation 2020 (PMID 32431172)
Tissue: Heart
Condition: normal

Marker genes (5):
- Cd4 (CD4 antigen): experiment (PMID 32431172)
- Cxcr6 (C-X-C motif chemokine receptor 6): experiment (PMID 32431172)
- Rora (RAR-related orphan receptor alpha): experiment (PMID 31661975, 32431172)
- Tnfsf8 (tumor necrosis factor (ligand) superfamily, member 8): experiment (PMID 32431172)
- Il17a (interleukin 17A): experiment (PMID 32431172)
